Gene set: GOMF_INWARD_RECTIFIER_POTASSIUM_CHANNEL_ACTIVITY
Species: Mus musculus
Database: MSigDB 2026.2.Mm, GO molecular function
Description: inward rectifier potassium channel activity
Exact source: GO:0005242

Members (27):
Kcnj9 Kcnj15 Kcnj1 Kcnh2 Kcnh6 Kcnn3 Kcnh7 Kcnn4 Kcnn1 Kcnj8 Kcnj11 Kcnj4 Kcne2 Kcnh4 Kcnn2 Kcnj5 Kcnk1 Abcc9 Kcnj10 Kcnj12 Kcnj14 Kcnh3 Kcnj16 Kcnj3 Kcnj6
Kcnj13 Kcnj2
